Organism: Homo sapiens
Source: GenCC gene-disease validity submissions

Genes (1):
- PRMT7 (protein arginine methyltransferase 7): strong (autosomal recessive, Labcorp Genetics (formerly Invitae)) PMID:26437029 PMID:27207521; supportive (autosomal recessive, Orphanet) PMID:26437029; strong (autosomal recessive, PanelApp Australia) PMID:26437029 PMID:27718516; definitive (autosomal recessive, G2P) PMID:26437029 PMID:28902392

Disease: short stature-brachydactyly-obesity-global developmental delay syndrome
Identifier: MONDO:0014944
